Transcription factor: ZSCAN23 (zinc finger and SCAN domain containing 23)
Species: Homo sapiens
Database: ChEA3 tissue library, pancreas
Content: genes co-expressed with the factor in samples of this tissue

Co-expressed genes (300):
ELMOD2, FNBP1L, SMARCAD1, ZNF354C, ZNF322, CTNNB1, G3BP2, CDC42, TOP2B, AGO1, MPDZ, ZNF518B, ATXN7L3B, GTF2IP4, ADGRL2, MAP2K4, SMARCA5, ZNF260, KLHL9, PAPSS1, CAMK2D, TMTC3, PLEKHA8, WDR48, KIAA0232,
AGL, CDK14, MAN2A1, CREB1, INPP5F, ZFP62, COPB2, LYSMD3, LRP6, HSD17B4, SPOPL, PTAR1, PUM1, TBL1XR1, ENTPD7, CRKL, ATP7A, PANK3, UBTD2, APAF1, SPART, ZNF616, CLCN3, ZNF561, ZNF852,
AMOT, C21orf91, RAPGEF2, TP53INP1, SMAD5, SLC25A24, LONRF1, ZNF84, ZNF816, DCTN5, ZNF627, ROBO1, ATP2B1, ZBTB34, STAU2, EXOC5, KIDINS220, TCF12, FLRT2, CAND1, MANBA, TVP23C-CDRT4, OXSR1, GUCY1A2, MEX3C,
TMEM263, TMEM167A, KDM5B, FBXO38, RP11-835E18.4, PBRM1, EXOC6B, ZIK1, SESN3, FAM120B, ZNF28, CEMIP2, DDX6, GPBP1L1, EPHA6, DIPK2A, POLR2B, SCYL2, DENND11, RPRD1A, ARMH4, LIN7A, LAPTM4B, TCAIM, DIP2B,
ZNF214, IVNS1ABP, DMXL1, ZNF45, TRIM24, ZNF189, UBFD1, HMG20A, NRAS, BNIP3P9, MFAP3, GXYLT1, SC5D, RAP2A, FLRT3, MYH10, RC3H2, CSDE1, MED23, TMEM184C, WDR82, TRIM23, ZNF184, PTPRD, USP47,
LGR4, KDM4A, DSP, TGFBR1, SELENOP, TENM3, ARHGAP42, RPS6KC1, GTF2A1, UBR1, LEPR, TDRD7, WASHC4, SMAD4, EIF4EBP2, PRRC1, ZNF286A, SPAST, EXOC6, ELAPOR2, TCAF1, PCYOX1, ZNF702P, ZNF770, PRICKLE2,
EXOC2, LRBA, PDCL, PCDHA6, WDR11, ADAMTS9, CERT1, DSC2, ARL5B, COL4A6, RAD23B, YPEL2, DYRK2, AC124312.1, YTHDF3, MAGED2, LIN28B, GRIP1, PXDN, METTL14, FAT3, ZMYM4, PPP4R2, GMCL1, SPTBN1,
ZNF510, CGGBP1, DDX3X, FIG4, SIM1, ARFGEF1, UGP2, PROM1, STT3B, ACVR2B, ZNF227, EIF4B, BBS9, TM9SF3, CASD1, DCAF12L2, TMCC1, IGF2R, ZC4H2, TRIM71, ZSCAN12, SEPTIN2, RGL1, CSTF2T, RELN,
SKIL, ACTR8, ZNF468, RNF128, PABPC4L, ZDHHC20, BTRC, APPL1, MSANTD3-TMEFF1, PCDHB5, IGF2BP1, AFDN, ZBTB6, TNKS2, CDH6, PIKFYVE, HIF1AN, TRAPPC11, TRAPPC8, C5, N4BP2, VPS41, CASK, ARMCX3, ANKRD46,
COL25A1, TCAF1P1, TMEM64, RNF152, PPP1CB, PIGN, KDM6A, SPIN1, ENAH, SORT1, ZBTB39, LEMD3, TP53BP1, GNS, CTNND2, PWWP3B, LDHB, ATRN, RP11-359E7.3, TMTC4, CLTC, TET1, WLS, AASS, KCNJ16,
ARFIP1, SLC39A6, RALGAPA2, RANBP2, TBL1Y, ZDHHC21, NEO1, FAM169A, DHX40, CCNJ, ALS2, RAB33B, CTD-2331H12.8, USO1, KLHL2, PRKAB2, DUSP16, ZNF560, ADD3, CCDC141, RBFOX2, ZBTB40, ASB7, ZNF845, ZSCAN29,
IREB2, EPB41L5, SACM1L, HSDL1, PCDHB2, AFF2, SLAIN1, USP22, ITGAV, COPB1, DYNC1I2, SIKE1, SLC19A2, OBI1, ADGRA3, PCDHA10, ZNF180, LAMC1, CPD, OR2C3, MAP3K1, GCNT1, TMEM144, MYO1B, FRAS1
